# 46,XY sex reversal 3

Organism: Drosophila melanogaster
Source: Alliance of Genome Resources disease annotations
Evidence codes: IEA electronic annotation

A 46 XY sex reversal characterized by an XY karyotype, phenotypically female genitalia and failure to develop secondary sexual characteristics at puberty including menstruation that has material basis in heterozygous mutation in the NR5A1 gene on chromosome 9q33.3.

Associated genes (1):
- ftz-f1 (ftz transcription factor 1): implicated via orthology, IEA based on NR5A1 (Hsa)

Identifier: DOID:0111772
Synonyms: 46,XY Gonadal Dysgenesis, Complete or Partial, With or Without Adrenal Failure; 46,XY Sex Reversal, Partial or Complete, NR5A1-Related; DISORDER OF SEX DEVELOPMENT, 46,XY, NR5A1-RELATED; SRXY3; XY sex reversal, with or without adrenal failure
Parent terms: is a autosomal dominant disease; is a 46,XY complete gonadal dysgenesis
